Organism: Homo sapiens
Source: TransmiR v3, ChIP-seq

Level 1: binding at a predicted promoter (1):
- hsa-mir-12136

Transcription factor: XRCC3 (X-ray repair cross complementing 3)
